Organism: Homo sapiens
Source: Harmonizome dataset GO Biological Process Annotations 2025
Set type: biological process
Association: gene-biological process associations from curated gene annotations
Measurement: association by literature curation

Genes (6):
- CD69 (CD69 molecule)
- LGALS1 (galectin 1)
- LOXL3 (lysyl oxidase like 3)
- JAK3 (Janus kinase 3)
- STAT5A (signal transducer and activator of transcription 5A)
- TBX21 (T-box transcription factor 21)

Set: negative regulation of cell fate commitment
Any process that stops, prevents or reduces the frequency or rate of cell fate commitment. Cell fate commitment is the commitment of cells to specific cell fates and their capacity to differentiate into particular kinds of cells. Positional information is established through protein signals that emanate from a localized source within a cell (the initial one-cell zygote) or within a developmental field. (Gene Ontology, GO_0010454)
Link: http://amigo.geneontology.org/amigo/term/GO:0010454
